Organism: Homo sapiens
Source: miEAA, NPInter mature

microRNAs (1):
hsa-miR-193b-3p

microRNA set: FBXL18
